# negative regulation of systemic arterial blood pressure (GO:0003085)

Organism: Rattus norvegicus
Source: miEAA, GO Annotations indirect mature

microRNAs (5):
rno-miR-150-5p, rno-miR-290, rno-miR-494-3p, rno-miR-342-3p, rno-miR-99a-5p
